chemical compound accumulation: decreased (D-fructose 6-phosphate)
Saccharomyces cerevisiae S288C, Saccharomyces Genome Database phenotype annotations

Parent terms: is a chemical compound accumulation: decreased

Genes whose perturbation gives this phenotype (1):
- CDC48 (AAA family ATPase CDC48): conditional, classical genetics, decrease in fructose 6-phosphate relative to wt PMID:36761826
